Kupffer cell, Fetal liver
Homo sapiens, CellMarker 2.0

Cell Ontology: CL:0000091
Papers: Multilineage communication regulates human liver bud development from pluripotency. Nature 2017 (PMID 28614297) | Comparative analysis of cell lineage differentiation during hepatogenesis in humans and mice at the single-cell transcriptome level. Cell research 2020 (PMID 32690901)
Tissue: Fetal liver
Condition: normal

Marker genes (3):
- CD163 (CD163 molecule): single-cell sequencing (PMID 28614297)
- C1QA (complement C1q A chain): experiment (PMID 32690901)
- CD68 (CD68 molecule): experiment (PMID 32690901)
